GO term: nuclear matrix
Species: Gallus gallus
Database: Gene Ontology annotations
Description: A dynamic, proteinaceous framework within the nucleus of eukaryotic cells, composed of proteins and RNA, that provides structural support for chromatin organization, gene regulation, and nuclear processes.
Identifier: GO:0016363
Synonyms: nucleoskeleton
Parent terms: is a cellular anatomical structure; part of nuclear lumen
Aspect: cellular component
Evidence codes: IBA biological aspect of ancestor; IDA direct assay; IEA electronic annotation; ISS sequence or structural similarity

Genes annotated directly (8):
- AKAP8L (A-kinase anchoring protein 8 like): is active in, IBA | located in, IEA
- XPOT (exportin for tRNA): is active in, IBA
- PGR (progesterone receptor): located in, IDA (part of oviduct) PMID:1892850
- PHB2 (prohibitin 2): located in, IEA; ISS
- TENM1 (teneurin transmembrane protein 1): located in, IDA PMID:15777793; IEA
- DNMT3A (DNA methyltransferase 3 alpha): located in, IEA; ISS PMID:12138111
- AKAP8 (A-kinase anchor protein 8-like): is active in, IBA | located in, IEA
- LMNB1 (lamin B1): located in, IEA; ISS

Genes annotated directly: located in, IEA (45):
AHCTF1, ALOX5, ATN1, ATXN1, BASP1, BLM, CAD, CASK, CEBPB, CENPF, CFL2, DCAF7, ERCC8, FIGN, FIGNL2, GFI1, GHRHR, GMCL1, HAT1, HLCS, HNRNPM, HNRNPU, KIN, KRT8, MATR3,
MORC1, NCOR2, NONO, NUFIP1, NUMA1, OGG1, PAXIP1, PHF5A, PIAS4, PRKCZ, PRPF40A, RAD21, SATB1, SFPQ, SMC3, SNW1, STAG2, THOC1, UHRF1, ZNF703

Genes annotated directly: located in, ISS; IEA (5):
- ATXN3 (ataxin 3)
- LMNA (lamin A/C)
- LMNB2 (lamin B2)
- MAEA (macrophage erythroblast attacher, E3 ubiquitin ligase)
- VIM (vimentin)
